# viral RNA genome packaging (GO:0019074)

Organism: Mus musculus
Source: miEAA, GO Annotations indirect mature

microRNAs (11):
- mmu-miR-2183
- mmu-miR-297a-5p
- mmu-miR-297b-5p
- mmu-miR-297c-5p
- mmu-miR-466d-5p
- mmu-miR-466i-5p
- mmu-miR-466k
- mmu-miR-466l-5p
- mmu-miR-466n-3p
- mmu-miR-694
- mmu-miR-7b-5p
